Organism: Homo sapiens
Source: Human Phenotype Ontology gene annotations

Genes with this phenotype in their diseases (1):
- GDF6 (growth differentiation factor 6): Klippel-Feil syndrome 1, autosomal dominant (OMIM:118100)

Phenotype: Cervicomedullary schisis
Fissure within the spinal cord of the neck.
Identifier: HP:0030325
Parent terms: is a Abnormal spinal cord morphology
